hsa-miR-142-3p
Homo sapiens, ENCORI (starBase), predicted sites supported by Argonaute CLIP-seq

Targets (927):
ABCA1, ABCA7, ABCC5, ABHD2, ABI2, ABL2, AC005192.1, AC007192.1, AC009879.3, AC012213.5, AC020765.6, AC068831.6, AC091959.1, AC093884.1, AC106886.5, AC118553.2, AC244197.3, ACAP2, ACBD5, ACSL1, ACSL4, ACVR1C, ACVR2A, ADAM9, ADAMTS7,
ADGRA2, ADIPOR2, AFF1, AFF4, AGAP2, AGPAT5, AKAP11, AKIRIN2, AKT1S1, AKTIP, ALDH9A1, AMMECR1, AMOTL1, ANKFY1, ANKRD11, ANKRD33B, ANKRD50, ANLN, AP001931.2, AP1S3, AP3B1, APC, APH1A, APMAP, APP,
AR, ARF4, ARFGAP1, ARHGAP12, ARHGEF12, ARHGEF2, ARID2, ARID5B, ARK2N, ARL1, ARL15, ARL2, ARL8B, ARMCX3, ARMCX5-GPRASP2, ARRDC3, ASAP1, ASAP2, ASB7, ASH1L, ASPH, ATF7IP, ATG16L1, ATL2, ATOSA,
ATP11A, ATP11C, ATP1B1, ATP2B1, ATP2B2, ATP6V1A, ATP6V1F, ATXN2, ATXN7, B3GNT5, BACE2, BACH1, BACH2, BCL2L1, BCLAF1, BIRC3, BKGD, BLOC1S6, BLTP3A, BMAL1, BMP4, BNC2, BOD1, BPNT2, BRWD3,
BTBD7, BTNL9, BUB1B, C21orf91, C3, C5orf15, C5orf24, C6orf89, CALCOCO2, CALM1, CALU, CAMSAP2, CANT1, CAPN7, CAPZA2, CASK, CASQ2, CBY1, CC2D1B, CCAR1, CCDC186, CCDC6, CCNJ, CCNT2, CCSAP,
CD2AP, CD47, CD59, CDC50B, CDC6, CDCA4, CDIN1, CDK16, CDK17, CDK19, CDKN2A, CDKN2B, CDR2L, CELF2, CELF3, CENPN, CEP192, CEP97, CFAP97, CFL2, CHAC1, CHIC1, CHM, CHML, CHMP2B,
CHMP3, CIITA, CKAP4, CLCN5, CLDN12, CLDND1, CLIC4, CLOCK, CLPTM1, CLTA, CMBL, CMTM6, CNIH4, CNTRL, COG3, COIL, COL5A2, COPG1, COPG2, COPS7A, COQ9, COX10, CPEB2, CPEB4, CPNE1,
CPT1A, CREB3L2, CREBZF, CRK, CS, CTNND1, CTTN, CUL5, DAG1, DBI, DCBLD2, DCP1A, DCP2, DCTN4, DCUN1D1, DCUN1D4, DDIT4, DDX3Y, DENND10, DENND6A, DGCR2, DHX40, DIP2A, DIPK2A, DKK3,
DMTF1, DNAAF9, DNAJA1, DNAJB4, DNAJB5, DPH1, DPY19L4, DPYSL2, DST, DTD1, DTNA, DUSP16, DUSP19, DYNC1LI2, E2F5, EDEM3, EEA1, EEF1A1, EEIG2, EFEMP1, EFHD2, EHBP1, EHD2, EI24, ELL2,
ELOA, ELOVL7, EML4, EP400, EPC2, EPM2AIP1, EPN1, EPS15, ERAP1, ERBIN, EREG, ERG, ERG28, ERMP1, ERP29, ETFRF1, EVC, F2R, FAAP100, FAM114A1, FAM177A1, FAM217B, FAM222B, FAM241A, FBXO21,
FBXO28, FBXO3, FBXO45, FHIP1A, FHIP2A, FKBP10, FKBP1A, FLNC, FLT1, FLT4, FLVCR1, FMNL2, FMR1, FNBP1L, FNDC3A, FOXF2, FOXO1, FUBP1, FUT9, FYCO1, FYRD1, FZD7, GAB1, GABRB3, GABRG2,
GALNT3, GAS2L3, GET1, GFPT2, GHR, GINS1, GIT2, GNAQ, GNAS, GNB1, GNB2, GNB4, GNG7, GNPNAT1, GOLGA1, GOLGA4, GOLGA5, GOLIM4, GOSR2, GPCPD1, GPRASP3, GPRC5B, GRHL1, GRIA2, GRPEL2,
GRSF1, GTF2A1, GTF3C4, GTPBP1, H2AZ2, H4C4, HECTD1, HELLS, HGS, HHIP, HIP1, HIPK1, HMG20A, HMG20B, HMGA1, HMGA2, HNRNPC, HOXA7, HOXB13, HS2ST1, HSD17B4, HSPA5, HSPB6, HTATIP2, IDS,
IFRD1, IGSF8, IL6ST, IL7R, IMPDH1, INHBA, INPP4A, INPP5A, INPP5F, IPMK, IPO7, IPO9, IRAK1, IRF4, IST1, ITGA2, ITGA8, ITGAV, ITGB8, ITM2A, ITPKB, ITPR3, ITSN1, JADE3, JMJD1C,
KAT2B, KAT7, KDELR2, KDM5C, KIAA0232, KIAA0319L, KIAA1191, KIF11, KIF1B, KIF5B, KLF13, KLHL42, KMT2A, KRT10, L1CAM, LANCL1, LARP4B, LATS1, LCLAT1, LCOR, LIFR, LIN7C, LMBRD2, LMNA, LNPEP,
LPGAT1, LPIN1, LPP, LRP1B, LRP6, LRP8, LRRC17, LRRC32, LRRC59, LRRC8B, LTBP2, LXN, LYRM7, LYSMD3, MAGI1, MALT1, MAN1A1, MAN1A2, MANBAL, MAP2, MAP3K11, MAP3K4, MAPK1IP1L, MAPRE1, MARCKS,
MARK3, MBD5, MBD6, MCOLN2, MECOM, MED15, MEDAG, MEF2C, METTL16, MFAP4, MGAT4A, MIDEAS, MIEF1, MIER1, MIGA1, MKLN1, MLX, MLXIP, MMD, MMGT1, MOB1B, MOB4, MON1B, MORF4L1, MORF4L2,
MPDU1, MPZL1, MRFAP1, MRFAP1L1, MRPL19, MRPS16, MRTFB, MSH6, MSI2, MTAP, MTCH1, MTCL2, MTMR9, MTREX, MTURN, MTUS1, MTX3, MYH10, MYH9, MYO5A, MYOZ2, MZT1, N4BP1, NAA50, NAV2,
NCEH1, NCKAP1, NCOA2, NDC1, NEBL, NECAP1, NECTIN1, NEMF, NEMP1, NETO2, NEXMIF, NF1, NFAT5, NFATC2IP, NFE2L2, NFIB, NFKBIZ, NFYC, NHLRC2, NHSL3, NINJ1, NKAPD1, NKIRAS2, NLK, NOL4L,
NOL7, NPM1, NR1D2, NR2F6, NR3C1, NR6A1, NRBF2, NSD3, NSUN3, NT5DC2, NUCKS1, NUDT10, NUP205, NUP58, NUPR1, OCRL, OS9, OSBP, OSBPL8, OSTM1, PACRGL, PAFAH1B2, PAG1, PAICS, PALS1,
PAN3, PANK3, PAQR3, PAQR5, PARD6B, PARK7, PATL1, PATZ1, PBRM1, PCDH7, PCDH9, PCGF3, PCMTD2, PCNX4, PCSK1, PDCD1LG2, PDE8A, PDK1, PEA15, PELI1, PES1, PEX5L, PEX7, PFKL, PGK1,
PGM2L1, PGRMC2, PHACTR4, PHAF1, PHF12, PHF8, PICALM, PIGB, PIK3R1, PIK3R2, PIK3R5, PKM, PLA2G12A, PLCB1, PLEKHF2, PLPP6, PLXNA4, PMAIP1, PNO1, PNRC1, POLR2K, PPARA, PPIL4, PPP1R14C, PPP1R15B,
PPP1R2, PPP3CA, PPP3R1, PPP4R1, PRC1, PRDM2, PRKACB, PRKCI, PRLR, PROX1, PRPF40A, PRR12, PRRG1, PRUNE2, PSIP1, PSMB5, PSMD11, PSMD3, PSMD5, PSRC1, PTAR1, PTGER2, PTGS2, PTPN14, PTPN23,
PUM1, PURB, PYGO2, QKI, RAB10, RAB11A, RAB12, RAB13, RAB1A, RAB2A, RAB39A, RAB3A, RAB3B, RAB3D, RAB40B, RAB40C, RAB5A, RAC1, RAC2, RALA, RAP1GAP2, RAPH1, RARG, RASA1, RASGRP1,
RASGRP3, RASSF3, RASSF8, RBAK, RBFOX2, RBM15B, RBM27, RBM38, RBM47, RBMS1, RBSN, RCBTB1, RCHY1, RDX, RERE, RET, RFWD3, RFX7, RHBDF2, RHEB, RHOBTB3, RICTOR, RIMOC1, RIOK3, RLF,
RNF103-CHMP3, RNF138, RNF157, RNF38, ROCK2, RORB, RP2, RPL30, RPRD1A, RPS6KA3, RREB1, RRM2B, RSF1, RSL24D1, RTL8A, RTL8C, RTN4, RUNDC1, RUNX1, RYK, SACK1D, SAMD12, SAMD4B, SAMTOR, SASS6,
SC5D, SCAMP1, SCARB2, SCD, SDC4, SEC22A, SEC24A, SECISBP2, SEL1L3, SEMA5A, SENP6, SERP1, SERPINB9, SERPINE2, SESN3, SETBP1, SETD1B, SETD5, SETD7, SEZ6L, SF3A1, SGK1, SH2B1, SH3BGRL, SH3PXD2A,
SHROOM4, SIDT1, SIK1, SIK2, SIPA1L2, SIRPA, SKP2, SLC11A2, SLC16A13, SLC16A6, SLC16A7, SLC17A5, SLC1A3, SLC22A23, SLC25A23, SLC25A32, SLC25A37, SLC25A44, SLC2A12, SLC30A7, SLC30A9, SLC33A1, SLC35A1, SLC35F5, SLC38A1,
SLC39A10, SLC39A14, SLC3A2, SLC49A4, SLC6A11, SLC6A6, SLC71A1, SLC7A11, SLC7A2, SLIRP, SMARCC2, SMCR8, SMG1, SMUG1, SMYD4, SNRNP48, SNW1, SNX16, SNX18, SNX3, SOCS4, SOX10, SOX11, SOX12, SOX13,
SOX5, SOX9, SP8, SPARC, SPG21, SPPL2A, SPTAN1, SRCAP, SRGAP1, SRP9, SRPK1, SS18, SSX2IP, ST8SIA3, STAM, STAM2, STAT1, STAU1, STIM2, STIMATE, STK4, STOM, STRN3, STX12, STX7,
SUCLG2, SUCO, SUN1, SUZ12, SV2A, SYK, SYNJ2BP, SYPL1, TAB2, TAB3, TAGAP, TAOK1, TARDBP, TASOR2, TATDN3, TBC1D13, TBC1D20, TBL1X, TBL1XR1, TBPL1, TENT4A, TENT5A, TERF1, TET3, TFB1M,
TFG, TFRC, TGFBR1, TGFBR2, TGOLN2, TIMP3, TINAGL1, TIPARP, TLN1, TM4SF1, TMED7, TMEM106B, TMEM11, TMEM115, TMEM123, TMEM127, TMEM167A, TMEM170B, TMEM177, TMEM181, TMEM185B, TMEM39A, TMEM39B, TMEM59, TMEM65,
TMEM87B, TMTC3, TNFRSF13C, TNKS, TNRC6A, TNRC6B, TOMM20, TOR1AIP2, TP53INP1, TP53INP2, TPD52, TPM4, TRAPPC6B, TRIM14, TRIM2, TRIM23, TRIM24, TRIM33, TRIM4, TRIP6, TSC1, TSPAN1, TSPAN3, TSPYL1, TTYH3,
TUBA1B, TUBA1C, TUBB4A, TUG1, TULP4, TWF1, TWSG1, TXLNA, U2SURP, UAP1L1, UBE2G2, UBE4A, UBN2, UBR4, UBTF, UGT8, UNC13C, UNKL, USP22, USP31, USP33, USP37, USP46, USP47, USP6NL,
USP7, UTRN, VAMP3, VANGL1, VMA21, VMP1, VPS13B, VPS37C, VSNL1, VSTM2A, VWA1, VXN, WASL, WDR36, WDR37, WDR6, WHAMM, WIZ, WNK1, WTAP, WWC2, XIAP, XPC, XPO1, YAE1,
YOD1, YTHDF1, YWHAB, YWHAE, ZBTB10, ZBTB20, ZBTB38, ZBTB41, ZCCHC14, ZCCHC2, ZCCHC24, ZCCHC3, ZDHHC20, ZDHHC3, ZEB1, ZEB2, ZFAND5, ZFHX3, ZFP36L1, ZFP36L2, ZFX, ZFYVE21, ZKSCAN1, ZMYND8, ZNF12,
ZNF124, ZNF200, ZNF213, ZNF217, ZNF226, ZNF25, ZNF267, ZNF280C, ZNF319, ZNF343, ZNF367, ZNF460, ZNF462, ZNF512B, ZNF518B, ZNF529, ZNF605, ZNF609, ZNF644, ZNF652, ZNF689, ZNF703, ZNF808, ZNF845, ZNF92,
ZYG11B, ZZZ3
